Phenotype: absent liver
Species: Mus musculus
Database: Mouse Genome Informatics, Mammalian Phenotype annotations of single-gene genotypes
Description: absence of the bile-secreting exocrine gland, which is important for detoxification; for fat, carbohydrate, and protein metabolism; and for glycogen storage
Identifier: MP:0011877
Parent terms: is a abnormal liver morphology

Genes whose perturbation gives this phenotype (6):
- Icmt (isoprenylcysteine carboxyl methyltransferase): Icmt<tm1Hzo>/Icmt<tm1Hzo> PMID:12105862
- Myo10 (myosin X): Myo10<m1J>/Myo10<m1J> PMID:29229982
- Hhex (hematopoietically expressed homeobox): Hhex<tm1Cwb>/Hhex<tm1Cwb> PMID:15459110; Hhex<tm1Rbe>/Hhex<tm1Rbe> PMID:10804184
- Npm1 (nucleophosmin 1): Npm1<tm1Ppp>/Npm1<tm1Ppp> PMID:16007073
- Thap1 (THAP domain containing, apoptosis associated protein 1): Thap1<tm1.2Meeh>/Thap1<tm1.2Meeh> PMID:26376866; Thap1<tm1.1Meeh>/Thap1<tm1.2Meeh> PMID:26376866
- Cav3 (caveolin 3): Cav3<em1(IMPC)Kmpc>/Cav3<em1(IMPC)Kmpc>
